# positive regulation of reciprocal meiotic recombination

Organism: Gallus gallus
Source: Gene Ontology annotations
Aspect: biological process
Evidence codes: IEA electronic annotation; ISS sequence or structural similarity

Any process that increases the frequency, rate or extent of recombination during meiosis. Reciprocal meiotic recombination is the cell cycle process in which double strand breaks are formed and repaired through a double Holliday junction intermediate.

Genes annotated directly (1):
- RAD51AP1 (RAD51 associated protein 1): involved in, ISS; IEA

Identifier: GO:0010845
Parent terms: is a regulation of reciprocal meiotic recombination; is a positive regulation of meiotic nuclear division; is a positive regulation of DNA recombination
Regulates: positively regulates reciprocal meiotic recombination
